Organism: Homo sapiens
Source: ChEA3 tissue library, hematopoietic
Content: genes co-expressed with the factor in samples of this tissue

Co-expressed genes (300):
ZMYND12, RPL21P65, MRPS10P2, CDH5, HMGN2P10, RP3-393E18.3, SUMO2P13, INS-IGF2, GPR142, OR2L9P, TTLL8, HMGB4, FAM43A, AC093162.3, RP11-402P6.2, SCAND3, TMC5, AC114812.5, OR5BQ1P, TSPY15P, GBP1P1, USP17L12, RP1-43O17.1, BOD1P2, USP17L19,
RP11-378I6.2, OR2T7, NTF6G, KB-1410C5.1, CDY3P, RP11-776A13.2, UPRT, ELL2P4, RP11-272G22.3, RP11-218C23.1, POM121L8P, RP11-47A17.2, OR4C48P, AE000660.21, RP11-719K4.7, RTL1, OR5H2, OR5BA1P, PDGFRL, CUX2P1, E2F4P1, RP11-583F24.3, CTD-2533K21.3, AC013467.1, RP11-286B5.1,
GSTA11P, EDN1, RP1-203C2.4, RP11-342A23.1, PLA2G4A, HOXC9, OR2AI1P, S100A16, CLDN5, IFITM3, JAK3, RP11-601H16.1, CSKMT, USP17L21, SAP18P2, RCC2P5, OR7E161P, RP11-903H12.5, RP11-89B16.2, CLDN24, RPTN, AC108059.4, CDC42EP5, APLN, CTB-161M19.2,
SLC25A20P1, SALL1P1, CTD-2105E13.6, KDR, TXNRD3, SOX18, HS3ST3A1, GTSF1, HOXD1, TRO, RASIP1, AC255093.1, PEAR1, RP11-314N2.2, OR56A4, SLC9A3P2, MRPL35P4, RELN, FOXS1, AC019070.1, LRIG3, NFIB, FATE1, ECSCR, U47924.6,
RP11-467L13.4, AC092638.2, ABLIM2, NAT2, EPAS1, ANOS1, IRF2BPL, RAMP2, GTF2IP22, TCIM, FCN3, MDK, CFI, VEGFD, TUBA3C, TMSB4Y, OIT3, A2M, SLC6A1, C1orf56, GRXCR2, TMEM54, TM4SF1, HSD17B1P1, RETNLB,
AC004066.2, NDUFS7, AC004159.1, KLF17P1, PRAC2, LRRC37A12P, PTBP2, HES7, RP11-392A14.9, GDF2, C19orf48P, RAI14, SNCG, DDN, TEK, FOLR1, WRAP53, GLT6D1, ZNF280A, GAPDHP50, GM2AP1, REXO1L2P, SPATA31D5P, AC003005.4, RPL7L1P11,
PRPS1L1, LLNLF-187D8.1, FAM184A, RP11-107P7.6, TOR1AIP2, RP11-458I7.1, RP11-701H24.9, H2AC9P, RBM43P1, TMEM107, CELF5, CTBP2P3, SPDYE19P, RP11-129B9.1, PDCD5P1, MYCL, NR2F2, PES1P1, HNMT, VENTXP3, TBX18, MIDEAS, RNASE4, TSPAN9, ISCA2P1,
BMERB1, KRT8P35, SLC25A48, PLEKHG5, CTD-3222D19.2, MYADML2, CKB, PCGF2, CNGA1, ARMS2, LRRC39, C16orf78, STAB2, FBXL7, S100B, CCL15-CCL14, ROPN1, TNNT1, TMEM163, VN2R19P, GAPDHP20, PRKAG2, TSPAN18, ETV3, SAP130,
C11orf96, OR11H1, FCN2, CCDC74BP1, RGPD5, KLHL29, CNTNAP3P2, TMEM247, CARMIL1, CEACAM18, GBX2, ANKRD34A, C19orf81, NUAK1, MLLT10P1, MOGAT2, LL22NC03-123E1.5, DNAAF3, PDLIM4, GAGE1, PPP1CB, MFAP2, SDC3, IGF2, TM4SF18,
C12orf57, CHCHD3P1, PIGR, CSAG1, RNLS, BROX, ADRB1, OR7E31P, COX7C, RP11-440D17.6, PKP3, GATA4, CALB1, ID2, KDM3A, PAQR7, HINT3, MLLT3, SNX22, PCDH1, CBARP, SSR1P2, AC092664.1, RP3-495O10.1, GFY,
LEPROTL1, OR8A2P, FAM171B, DKKL1P1, FGF7, NDUFV3, MAGEA6, OR2L2, ART5, MCTP1, LYPD3, ZNF66, FHL2, RP11-468E2.2, BAG3, TOP3A, MLLT10P2, RESP18, RPL23AP32, CRABP1, SLC26A10P, MAGEB2, SOD1P2, PRAMEF12, RHOXF2,
RP11-302I18.1, OR10T1P, AF146191.6, HYAL2, RP11-434D12.1, AC027682.1, CLEC4M, NCK1, ANKRD1, VCX, SHC2, PAGE5, RPS10P20, RPL31P1, SNHG32, MAMSTR, AMBP, ECI1, CD109, RP3-395C13.1, GNG5B, NOP56P3, AFP, RANBP1, LRRC75A

Transcription factor: HES1 (hes family bHLH transcription factor 1)
